Organism: Macaca mulatta
Source: Gene Ontology annotations
Aspect: cellular component
Evidence codes: IBA biological aspect of ancestor; IEA electronic annotation; ISS sequence or structural similarity

Genes annotated directly (4):
- H2BC12 (H2B clustered histone 12): part of, IEA; IBA
- TNP2 (transition protein 2): part of, IBA; IEA; ISS
- H2AZ2 (H2A.Z variant histone 2): part of, IEA; IBA
- MACROH2A1 (macroH2A.1 histone): part of, IEA; IBA

Genes annotated directly: part of, IBA; IEA (37):
H2BC18, H2AC21, H2AC13, H2AC16, F7C6W4, H3-3B, H2BC26, H3-4, H2BW1C, LOC115945177, H2AC6, H2AX, F7B436, H2AC12, A0A5F7ZRK6, H2AC20, H2AC8, H2BK1, TNP1, MACROH2A2, H2BC14, H2BW1, H2BC5, H3Y1, H2BC15,
LOC714001, H2AB3, H2AC1, H2BC10, H2BC11, LOC115945174, H2BC1, H2AC14, F6PS34, H2BC17, H2BC9, H2AJ

Genes annotated directly: part of, IEA (48):
SPHK2, SHPRH, PRM1, MORF4L1, HIST2H3A, YEATS4, H1-5, MRGBP, MBTD1, EP400, ACTL6A, CENPA, KAT6A, ACTB, DMAP1, H2AZ1, EPC1, H1-6, H1-0, HP1BP3, IRF4, LOC693939, LOC710748, H1-3, KAT6B,
LOC115945175, LOC693887, LOC701962, RUVBL2, MPHOSPH8, H1-2, H1-8, EPC2, KDM1B, H2AC25, MEAF6, H2AC7, MORF4L2, RUVBL1, GLYR1, H1-10, BRD8, ING3, H1-1, VPS72, SLF1, H1-4, KAT5

GO term: nucleosome
A complex comprised of DNA wound around a multisubunit core and associated proteins, which forms the primary packing unit of DNA into higher order structures.
Identifier: GO:0000786
Parent terms: is a protein-DNA complex; part of chromatin
Child terms with annotated genes: CENP-A containing nucleosome (2)
